Organism: Homo sapiens
Source: Enrichr library Virus-Host PPI P-HIPSTer 2020
Set type: human proteins that interact, or are predicted to interact, with a virus or viral protein
Resource: http://phipster.org/

Genes (27):
- ARHGEF4 (Rho guanine nucleotide exchange factor 4)
- BRCA1 (BRCA1 DNA repair associated)
- CTNNB1 (catenin beta 1)
- DPPA5 (developmental pluripotency associated 5)
- EGFR (epidermal growth factor receptor)
- ELAVL1 (ELAV like RNA binding protein 1)
- ESR1 (estrogen receptor 1)
- EZR (ezrin)
- FN1 (fibronectin 1)
- GRB2 (growth factor receptor bound protein 2)
- HNRNPK (heterogeneous nuclear ribonucleoprotein K)
- ITGA4 (integrin subunit alpha 4)
- MSN (moesin)
- PCBP1 (poly(rC) binding protein 1)
- PCBP2 (poly(rC) binding protein 2)
- RAD23B (RAD23 nucleotide excision repair protein B)
- SMAD3 (SMAD family member 3)
- SQSTM1 (sequestosome 1)
- SRC (SRC proto-oncogene, non-receptor tyrosine kinase)
- STAT1 (signal transducer and activator of transcription 1)
- STAT3 (signal transducer and activator of transcription 3)
- SUMO1 (small ubiquitin like modifier 1)
- SUMO2 (small ubiquitin like modifier 2)
- UBC (ubiquitin C)
- UBD (ubiquitin like modifier D)
- VARS1 (valyl-tRNA synthetase 1)
- VCAM1 (vascular cell adhesion molecule 1)

Gene list: Human papillomavirus 133 E7 (gene: E7)
